# CDK14 (cyclin dependent kinase 14)

Organism: Homo sapiens
Source: KEA3, STRING library
Content: functional partners from STRING

Associated proteins (1869):
A1BG-AS1, AARS1, AARS2, ABCA6, ABCB1, ABCB4, ABCB5, ABCC8, ABHD6, ABI1, ABI2, ABL1, ABL2, ABTB1, ACAN, ACER3, ACTA1, ACTA2, ACTB, ACTC1, ACTG1, ACTG2, ACVR1, ADAM22, ADAM28,
ADAM7, ADAMDEC1, ADAMTS17, ADCK1, ADCK2, ADCY2, ADCY4, ADCY7, ADGRD1, ADGRF3, ADTRP, AGK, AGO1, AGO2, AGO4, AIRE, AKT1, AKT2, AKT3, ALX1, ALX3, ALX4, AMN1, AMOT, AMPH,
ANAPC1, ANAPC10, ANAPC11, ANK1, ANK2, ANK3, ANKAR, ANKDD1A, ANKDD1B, ANKEF1, ANKFY1, ANKHD1, ANKIB1, ANKLE1, ANKMY2, ANKRA2, ANKRD1, ANKRD10, ANKRD16, ANKRD17, ANKRD18A, ANKRD18B, ANKRD2, ANKRD20A1, ANKRD20A2P,
ANKRD20A3P, ANKRD20A4P, ANKRD22, ANKRD23, ANKRD24, ANKRD26, ANKRD27, ANKRD28, ANKRD29, ANKRD30A, ANKRD30B, ANKRD30BL, ANKRD35, ANKRD36, ANKRD36B, ANKRD36C, ANKRD37, ANKRD39, ANKRD42, ANKRD44, ANKRD46, ANKRD49, ANKRD50, ANKRD52, ANKRD53,
ANKRD54, ANKRD55, ANKRD6, ANKRD60, ANKRD61, ANKRD62, ANKRD63, ANKRD65, ANKRD66, ANKRD7, ANKRD9, ANKS1A, ANKS1B, ANKS3, ANKS4B, ANKS6, ANO3, APC, APPBP2, ARHGAP19, ARHGAP27, ARHGAP29, ARHGAP45, ARHGAP6, ARHGEF28,
ARHGEF3, ARID1A, ARID1B, ARID2, ARL2BP, ARL4D, ARPC5, ARPP19, ARX, ASB1, ASB10, ASB11, ASB12, ASB13, ASB14, ASB15, ASB16, ASB18, ASB2, ASB3, ASB4, ASB5, ASB6, ASB7, ASB8,
ASB9, ASCC1, ASF1A, ASF1B, ASPM, ASZ1, ATAD2B, ATE1, ATM, ATP6V1A, ATP9B, ATR, ATRX, AURKA, AURKB, AURKC, AXIN1, AXIN2, BAHD1, BARD1, BBS10, BBS4, BCCIP, BCKDK, BCL3,
BCL7A, BIN1, BIN2, BIN3, BIRC5, BIRC6, BIVM-ERCC5, BLM, BOLA2, BOLA2B, BOLL, BPIFA3, BRCA2, BRCC3, BRD7, BRSK1, BRSK2, BRWD1, BRWD3, BUB1, BUB1B, BUB1B-PAK6, BUB3, CACUL1, CALD1,
CALM1, CALM2, CALM3, CAMK1, CAMK1D, CAMK1G, CAMK2A, CAMK4, CAMKK1, CAMKK2, CAPN7, CAPRIN2, CARD10, CARD11, CARD14, CARMIL2, CASK, CASKIN1, CASKIN2, CCDC102B, CCDC144A, CCNA1, CCNA2, CCNB1, CCNB2,
CCNB3, CCNC, CCND1, CCND2, CCND3, CCNE1, CCNE2, CCNF, CCNG1, CCNG2, CCNH, CCNI, CCNI2, CCNJL, CCNK, CCNL1, CCNL2, CCNO, CCNP, CCNQ, CCNT1, CCNT2, CCNY, CCNYL1, CD37,
CDC14A, CDC14B, CDC16, CDC20, CDC20B, CDC23, CDC25A, CDC25B, CDC25C, CDC27, CDC34, CDC37, CDC37L1, CDC42, CDC42BPB, CDC45, CDC5L, CDC6, CDC7, CDCA3, CDCA7, CDCA8, CDH1, CDH18, CDH8,
CDK1, CDK10, CDK11A, CDK11B, CDK12, CDK13, CDK17, CDK19, CDK2, CDK20, CDK3, CDK4, CDK5, CDK5R1, CDK5R2, CDK6, CDK7, CDK8, CDK9, CDKL2, CDKN1A, CDKN1B, CDKN1C, CDKN2A, CDKN2B,
CDKN2C, CDKN2D, CDKN3, CDT1, CDYL, CEBPA, CEBPB, CENPA, CENPE, CENPQ, CEP192, CEP350, CEP97, CERS4, CETN2, CFAP44, CFAP52, CGREF1, CHCT1, CHD1, CHD1L, CHD3, CHD4, CHD5, CHD6,
CHD7, CHD8, CHD9, CHEK1, CHEK2, CHN1, CHN2, CHTF18, CHUK, CILK1, CIRBP, CKAP5, CKS1B, CKS2, CLEC16A, CLIP4, CLK2, CLXN, CNBP, CNPPD1, CNTRL, COL24A1, COL9A2, COP1, COPS5,
COPS6, COQ5, CORO1B, CORO2B, CORT, COX18, CPLANE2, CREBBP, CRELD2, CRHR1, CRHR2, CROT, CRYBA1, CRYBB1, CSNK1A1, CSNK1D, CSNK1E, CSNK1G2, CSNK1G3, CSRNP3, CTDNEP1, CTDP1, CTNNA2, CTNNA3, CTNNB1,
CTR9, CTSA, CTTNBP2, CTU1, CUL1, CUL2, CUL3, CUL4A, CUL4B, CUL5, DAAM1, DAAM2, DAPK2, DAZL, DBF4, DBF4B, DBR1, DCAF10, DCLK1, DCLK2, DDX1, DDX10, DDX17, DDX18, DDX20,
DDX21, DDX23, DDX24, DDX27, DDX28, DDX31, DDX39A, DDX39B, DDX3X, DDX4, DDX42, DDX43, DDX46, DDX47, DDX49, DDX5, DDX50, DDX51, DDX53, DDX54, DDX55, DDX56, DDX59, DDX6, DGAT1,
DGUOK, DHRS12, DIRAS1, DIRAS2, DIRAS3, DIS3, DIS3L, DIS3L2, DKKL1, DLG1, DLG2, DLG3, DLG4, DLG5, DLGAP1, DLGAP2, DLGAP4, DLGAP5, DMBX1, DMC1, DMTF1, DMWD, DNA2, DNAAF1, DNAAF11,
DNAAF4, DNAH1, DNAH10, DNAH11, DNAH12, DNAH17, DNAH2, DNAH3, DNAH5, DNAH6, DNAH7, DNAH8, DNAH9, DNAI4, DNAJA1, DNAJA2, DNAJA4, DNAJC21, DNAJC6, DNAL1, DNHD1, DNM1, DNM1L, DNM2, DNM3,
DNMT3A, DPP6, DPRX, DRC3, DRGX, DTL, DUSP1, DUSP10, DUSP12, DUSP13B, DUSP14, DUSP15, DUSP16, DUSP18, DUSP19, DUSP2, DUSP21, DUSP22, DUSP23, DUSP26, DUSP28, DUSP29, DUSP3, DUSP4, DUSP5,
DUSP6, DUSP7, DUSP8, DUSP9, DUT, DUXA, DVL1, DVL2, DYNC1H1, DYNC2H1, DYRK2, E2F1, E2F2, E2F3, E2F4, E2F5, E2F6, E2F7, E2F8, EAF1, ECT2, ECT2L, EEF1E1, EEF1G, EFCAB8,
EIF1, EIF1B, EIF2B3, EIF2S2, EIF3F, EIF3I, EIF4A1, EIF4A2, EIF4A3, EIF4B, EIF4H, EIF5, EIPR1, ELAPOR2, ELAVL2, ELK4, ELL3, ELP3, EME1, EML1, EML2, EML3, EML4, EML5, EML6,
ENSA, ENTPD3, EP300, EP400, EP400P1, EPB41, EPM2A, EPS15, EPS15L1, ERAS, ERC1, ERCC4, ERCC5, ERCC6, ERCC6L, ERCC6L2, ERRFI1, ESCO1, ESCO2, ESPL1, ESPN, ESPNL, ESX1, EXO1, EXOC3,
EXOC3L1, EXOC3L2, EXOC3L4, EXOC8, FAM193A, FAN1, FANCM, FANK1, FAT1, FAT2, FBH1, FBXL12, FBXL13, FBXL14, FBXL15, FBXL16, FBXL17, FBXL19, FBXL20, FBXL22, FBXL3, FBXL4, FBXL6, FBXL7, FBXL9P,
FBXO16, FBXO24, FBXO39, FBXW10, FBXW10B, FBXW2, FBXW7, FBXW8, FBXW9, FEM1A, FEM1B, FEM1C, FEN1, FGF8, FGR, FHDC1, FHIT, FKBP14, FKBPL, FLG, FLRT3, FMN1, FMN2, FMNL1, FMOD,
FN3K, FOXA1, FOXA2, FOXA3, FOXB1, FOXB2, FOXC1, FOXC2, FOXD1, FOXD2, FOXD3, FOXD4, FOXD4L1, FOXD4L3, FOXD4L4, FOXD4L5, FOXD4L6, FOXE1, FOXE3, FOXF1, FOXF2, FOXG1, FOXH1, FOXI1, FOXI2,
FOXI3, FOXJ1, FOXJ2, FOXJ3, FOXK1, FOXK2, FOXL1, FOXL2, FOXM1, FOXN1, FOXN2, FOXN3, FOXN4, FOXO1, FOXO3, FOXO4, FOXO6, FOXP1, FOXP2, FOXP3, FOXP4, FOXQ1, FOXR1, FOXR2, FOXS1,
FRAT2, FRMPD2, FZD1, FZR1, GABPB1, GABPB2, GAK, GALK1, GALK2, GALNT10, GALNT3, GALNTL6, GAPDH, GAPVD1, GARS1, GART, GAS7, GATAD1, GBE1, GDE1, GDPD1, GDPD2, GDPD3, GDPD4, GDPD5,
GEM, GEN1, GFRA3, GGCT, GINS1, GINS2, GINS4, GIPC1, GIPC2, GIPC3, GMDS, GMIP, GMNN, GNB1L, GPATCH3, GPCPD1, GPR149, GPR37L1, GRID1, GRID2, GRID2IP, GSC, GSC2, GSK3A, GSK3B,
GSTT2B, GSTZ1, GTPBP10, GUK1, GYS1, GYS2, H1-0, H1-1, H1-10, H1-2, H1-3, H1-4, H1-5, H1-6, H1-8, H2AC1, H2AC11, H2AC12, H2AC13, H2AC15, H2AC16, H2AC17, H2AC18, H2AC20, H2AC21,
H2AC25, H2AC6, H2AJ, H2AX, H2AZ1, H2AZ2, H3-3A, H3-3B, H3-4, H3-5, H3-7, H3C1, H3C10, H3C11, H3C12, H3C13, H3C14, H3C15, H3C2, H3C3, H3C4, H3C6, H3C7, H3C8, H4C1,
H4C11, H4C12, H4C13, H4C14, H4C15, H4C16, H4C2, H4C3, H4C4, H4C5, H4C6, H4C7, H4C8, H4C9, HACD1, HACD2, HACD3, HACD4, HACE1, HAS1, HAS2, HAS3, HASPIN, HDAC1, HDAC2,
HDAC3, HELLS, HELZ2, HESX1, HFE, HIC1, HINT1, HINT2, HINT3, HLTF, HNRNPA0, HNRNPA1, HNRNPA1L2, HNRNPA2B1, HNRNPA3, HNRNPAB, HNRNPC, HNRNPCL1, HNRNPCL2, HNRNPD, HNRNPDL, HOPX, HP1BP3, HRAS, HS6ST2,
HSF1, HSF2, HSF4, HSFX1, HSFX2, HSP90AA1, HSP90AB1, HSP90B1, HSPA12A, HSPA6, HSPD1, HUNK, HUS1, IFIT1, IFIT1B, IFIT2, IFIT3, IFIT5, IFNA1, IFNA13, IFNA17, IFNA2, IFNA21, IFNAR1, IFNG,
IFT122, IFT25, IFT80, IFT88, IGSF21, IKBKB, IKBKG, IL1B, ILK, IMPACT, INCENP, INF2, INO80, INS, INSIG1, INSIG2, INSYN2B, INVS, IP6K1, IP6K2, IP6K3, IPMK, IQGAP1, IQGAP2, IQGAP3,
IRAK1, IRAK4, IRF2, IRF7, IRX1, IRX2, IRX3, IRX4, IRX5, IRX6, ISL1, ISL2, ISX, ITSN1, ITSN2, JUN, JUNB, JUND, KANK1, KANK2, KANK3, KANK4, KASH5, KCNQ3, KCTD19,
KDM2A, KDM2B, KDM6A, KDM6B, KHDC1, KHDRBS2, KIDINS220, KIF11, KIF12, KIF13A, KIF13B, KIF14, KIF15, KIF16B, KIF17, KIF18A, KIF18B, KIF19, KIF1A, KIF1B, KIF1C, KIF20A, KIF20B, KIF21A, KIF21B,
KIF22, KIF23, KIF24, KIF25, KIF26A, KIF26B, KIF27, KIF2A, KIF2B, KIF2C, KIF3A, KIF3B, KIF3C, KIF4A, KIF4B, KIF5A, KIF5B, KIF5C, KIF6, KIF7, KIF9, KIFC1, KIFC2, KIFC3, KLC1,
KLC2, KLC3, KLC4, KMT2B, KMT2C, KMT2D, KPNA1, KPNA2, KPNA3, KPNA4, KPNA5, KPNA6, KPNA7, KRAS, KRT1, KRT4, KRT5, LARS1, LATS1, LATS2, LCNL1, LCP1, LDB3, LEKR1, LGR4,
LGR5, LHX1, LHX2, LHX5, LHX6, LHX8, LHX9, LIF, LIG1, LIG3, LIG4, LIMK2, LIMS1, LMO1, LMO2, LMO3, LMO4, LMX1A, LMX1B, LONRF2, LONRF3, LORICRIN, LPIN1, LPIN2, LPIN3,
LPXN, LRGUK, LRIG3, LRP5, LRP6, LRRC18, LRRC23, LRRC43, LRRC46, LRRC49, LRRC56, LRRC61, LRRC69, LRRC9, LRRCC1, LRRIQ1, LRRIQ3, LRRK1, LRRK2, LTB, LTBR, MAD2L1, MAGI3, MAK, MAP2K1,
MAP2K2, MAP2K4, MAP2K5, MAP2K6, MAP3K1, MAP3K14, MAP3K19, MAP3K2, MAP3K3, MAP3K7, MAP3K8, MAP4K4, MAPK1, MAPK10, MAPK11, MAPK12, MAPK13, MAPK14, MAPK15, MAPK3, MAPK4, MAPK6, MAPK7, MAPK8, MAPK9,
MAPKAPK3, MAPRE3, MARCHF11, MARS1, MAST1, MBNL1, MCM10, MCM2, MCM3, MCM4, MCM5, MCM6, MCM7, MCM8, MCM9, MCMDC2, MCUB, MDM4, MED12L, MED27, MEF2B, MEF2C, MEIOB, MEIS1, MEIS2,
MEIS3, MELK, METAP2, METTL6, MGAT4C, MIB1, MIB2, MICU2, MIER3, MINPP1, MKX, MLKL, MMADHC, MNAT1, MNT, MOB1A, MOB1B, MOB2, MOB3A, MOB3B, MOB3C, MOK, MOS, MPHOSPH8, MPND,
MPP2, MPP7, MRAS, MRE11, MSH4, MSH5, MT3, MT4, MTERF1, MTF2, MTOR, MTPN, MTURN, MUS81, MYB, MYBL1, MYBL2, MYC, MYD88, MYH10, MYLK4, MYO18B, MYO5A, MYO9A, MYO9B,
MYSM1, NASP, NAV2, NAV3, NCAPD2, NCAPG, NCAPH, NCOR2, NDC80, NEGR1, NEK2, NEK6, NEK7, NET1, NFE2L1, NFKB1, NFKB2, NFKBIA, NFKBIB, NFKBID, NFKBIE, NFKBIZ, NFYB, NIM1K, NKD1,
NKPD1, NKX6-2, NLN, NOBOX, NOTCH1, NOTCH2, NPHP3, NRARP, NRAS, NSF, NTRK2, NUAK1, NUDT12, NUDT21, NUF2, NWD1, NWD2, NXT1, ODAD4, OGT, OLFML3, ORC1, ORC2, ORC3, ORC4,
ORC5, OTP, OXA1L, PAAF1, PAFAH1B1, PAK1, PAK2, PAK3, PAK4, PAK5, PALM2AKAP2, PALS2, PAPOLA, PAPOLB, PAPOLG, PARD3B, PARP4, PASK, PATJ, PBK, PCNA, PCYT1A, PCYT1B, PDCD10, PDK1,
PDK2, PDK3, PDK4, PDLIM1, PDLIM2, PDLIM3, PDLIM4, PDLIM5, PDLIM7, PDZD2, PEG10, PEX1, PEX10, PFKFB2, PFN2, PHF21A, PHF21B, PHIP, PHKG2, PHLPP2, PI3, PI4K2B, PI4KA, PI4KB, PIDD1,
PIGA, PIK3C2A, PIK3C2B, PIK3C2G, PIK3C3, PIK3CA, PIK3CB, PIK3CD, PIK3CG, PIKFYVE, PIM1, PIM2, PIM3, PIP4K2A, PIP4K2B, PITPNA, PITPNB, PITPNC1, PITPNM1, PITPNM2, PITPNM3, PITX1, PITX2, PITX3, PKIG,
PKMYT1, PKNOX1, PKNOX2, PLA2G4A, PLB1, PLCD1, PLEKHA8, PLK1, PLK2, PLK3, PLK4, PLK5, PLS1, PLS3, PNCK, POLA1, POLA2, POLD1, POLE, POLE2, POLR1A, POLR2A, POLR3A, POT1, POTEE,
POTEF, POTEI, POTEJ, PPARG, PPEF1, PPEF2, PPIP5K1, PPIP5K2, PPP1CA, PPP1CB, PPP1CC, PPP1R11, PPP1R12A, PPP1R12B, PPP1R12C, PPP1R16A, PPP1R16B, PPP1R27, PPP1R7, PPP2CA, PPP2CB, PPP2R2A, PPP2R2B, PPP2R2C, PPP2R2D,
PPP2R5A, PPP2R5B, PPP2R5C, PPP2R5D, PPP2R5E, PPP3CA, PPP3CB, PPP3CC, PPP3R1, PPP4C, PPP5C, PPP5D1P, PPP6C, PRC1, PRIM1, PRIM2, PRKAA1, PRKAA2, PRKACA, PRKACB, PRKACG, PRKAG1, PRKAG2, PRKAG3, PRKAR1A,
PRKAR1B, PRKAR2A, PRKAR2B, PRKD3, PRKDC, PRKX, PRMT5, PROP1, PRRX1, PRRX2, PSKH1, PSKH2, PSMC3, PSMC4, PSMC6, PSMD1, PSMD10, PSMD14, PSMD2, PSMD6, PSMD7, PSMD8, PSME3IP1, PSPH, PSTPIP1,
PSTPIP2, PTEN, PTGES3, PTGES3L, PTK7, PTMA, PTPDC1, PTPN1, PTPN11, PTPN12, PTPN13, PTPN14, PTPN18, PTPN2, PTPN20, PTPN21, PTPN22, PTPN23, PTPN3, PTPN4, PTPN5, PTPN6, PTPN7, PTPN9, PTPRA,
PTPRB, PTPRC, PTPRD, PTPRE, PTPRF, PTPRG, PTPRH, PTPRJ, PTPRK, PTPRM, PTPRN, PTPRN2, PTPRO, PTPRQ, PTPRR, PTPRS, PTPRT, PTPRU, PTPRZ1, PUM1, PUM2, PXN, RAB12, RAB37, RAB3IL1,
RAB3IP, RAB6B, RABGEF1, RABIF, RAC1, RAC2, RAC3, RACGAP1, RAD1, RAD21, RAD21L1, RAD51, RAD51B, RAD51C, RAD51D, RAD52, RAD54B, RAD54L, RAD54L2, RAD9B, RAI14, RALA, RALB, RALY, RALYL,
RAN, RANGAP1, RAP1A, RAP1B, RAP2A, RAP2B, RAP2C, RASA3, RASD1, RASD2, RASGRF1, RASGRF2, RASL10A, RASL10B, RASL11A, RASL11B, RASL12, RAX, RAX2, RB1, RBFOX1, RBL1, RBL2, RBM14, RBM3,
RBM34, RBM43, RBMS1, RBMS2, RBMS3, RBX1, RCC1, REC114, REC8, RECQL, RECQL4, RECQL5, REL, RELA, RELB, REM1, REM2, RERG, RERGL, RESP18, REV3L, RFC3, RFC4, RFXANK, RHEB,
RHEBL1, RHOA, RHOB, RHOC, RHOQ, RHOXF1, RHOXF2, RHOXF2B, RIPK4, RIT1, RIT2, RMI2, RNASEH2A, RNASEL, RNF17, RNF43, RNF8, ROCK1, RPA1, RPA2, RPA4, RPAP3, RPL14, RPS2, RPS6KA1,
RPS6KB1, RPS6KB2, RRAD, RRAS, RRAS2, RRM1, RRM2, RRM2B, RSPO2, RSPRY1, RSU1, RTF1, RUFY1, RUNX1T1, S100A1, SAE1, SALL1, SAMD4A, SAMD4B, SASS6, SDF4, SEBOX, SEC14L1, SENP6, SEPTIN1,
SEPTIN2, SEPTIN4, SEPTIN5, SEPTIN7, SEPTIN8, SERPINA11, SERPINB5, SETD2, SFI1, SFN, SFRP1, SGIP1, SGK1, SGK2, SGK3, SGO1, SGTA, SGTB, SH3PXD2A, SH3PXD2B, SHANK1, SHANK2, SHH, SHLD1, SHOX,
SHOX2, SHPRH, SIN3A, SIN3B, SIRT1, SIRT5, SIRT6, SIRT7, SKP1, SKP2, SLBP, SLC13A1, SLC13A2, SLC13A3, SLC13A4, SLC13A5, SLC20A1, SLC20A2, SLC25A39, SLC25A40, SLC2A10, SLC2A12, SLC2A13, SLC2A4, SLC2A6,
SLC2A8, SLC46A3, SLC51A, SLF1, SLIRP, SLMAP, SMARCA1, SMARCA2, SMARCA4, SMARCA5, SMARCAD1, SMARCAL1, SMARCB1, SMC1A, SMC1B, SMC2, SMC3, SMC4, SMC5, SMC6, SMG1, SMG6, SMN1, SMN2, SMURF1,
SMYD3, SNAPC4, SNCAIP, SND1, SNX20, SOD1, SOD3, SORCS3, SOS1, SOS2, SPAG1, SPAG6, SPDYA, SPEN, SPG11, SPO11, SPOCK2, SRCAP, SREBF1, SREBF2, SRF, SRSF10, SRSF12, SSH1, SSH2,
SSH3, STAG3, STAMBP, STAMBPL1, STARD13, STARD9, STAT1, STAT2, STAT3, STAT4, STAT5A, STAT5B, STAT6, STIP1, STK11, STK17B, STK24, STK25, STK3, STK32A, STK32B, STK32C, STK38, STK38L, STK40,
STN1, STYX, STYXL1, STYXL2, SUGT1, SUMO2, SUMO3, SUMO4, SUPT5H, SUPT6H, SUSD4, SUV39H1, SYK, SYNPO2, SYNPO2L, SYNPR, SYNRG, SYP, TAB3, TAF12, TAF5, TAF5L, TAGLN2, TANC1, TANC2,
TBC1D16, TBC1D19, TBC1D31, TBL1X, TBL1XR1, TBL2, TCF20, TCF7L2, TDRD1, TDRD12, TDRD15, TDRD5, TDRD6, TDRD7, TEAD2, TEN1-CDK3, TEP1, TEPSIN, TERT, TESK1, TESK2, TFDP1, TFDP3, TGFB1I1, TGIF1,
TGIF2, TGIF2LX, THRSP, TIPIN, TLR7, TLR9, TMED3, TMEM163, TMEM198, TMEM214, TMEM243, TMEM245, TMEM250, TMEM87B, TMTC1, TMTC2, TMTC3, TMTC4, TNF, TNFAIP2, TNFSF11, TNKS, TNKS2, TNNC2, TNS1,
TNS2, TNS3, TNS4, TOMM34, TONSL, TOP1, TOP2A, TOP2B, TOPBP1, TP53, TP53BP1, TPCN2, TPST1, TPST2, TPTE, TPTE2, TRA2A, TRA2B, TRAF6, TRAF7, TRAM1L1, TRAP1, TREH, TRIB1, TRIB2,
TRIB3, TRIM16L, TRIO, TRIP12, TRIP13, TRNAU1AP, TRPA1, TRRAP, TSC2, TSSK1B, TSSK2, TSSK3, TSSK4, TSSK6, TTBK1, TTBK2, TTC12, TTC16, TTC19, TTC24, TTC28, TTC31, TTC32, TTC33, TTC4,
TTC8, TTF1, TTK, TUBB2A, TUBB2B, TUBD1, TUBG1, TUBG2, TUBGCP2, TUBGCP3, TUBGCP6, TUT4, TUT7, TWSG1, TXNL4A, TXNL4B, TYMS, TYW3, UACA, UAP1, UBA1, UBA2, UBE2A, UBE2B, UBE2C,
UBE2D1, UBE2D2, UBE2D3, UBE2D4, UBE2E2, UBE2G1, UBE2I, UBE2R2, UBE2S, UBE2T, UBXN7, UCHL1, UCK1, UGP2, UMPS, UNC79, UNCX, UPK2, UQCRFS1, USH1G, VANGL1, VARS1, VIPR1, VPS13A, VPS50,
VPS54, VRK1, VRK2, VRK3, WDFY1, WDFY2, WDHD1, WDR17, WDR18, WDR20, WDR33, WDR37, WDR38, WDR59, WDR77, WDR86, WEE1, WEE2, WNT3, WNT7B, WNT9A, WNT9B, WRN, XPO1, XRCC3,
XRCC5, XRCC6, XRN1, YWHAB, YWHAE, YWHAG, YWHAH, YWHAQ, ZAP70, ZCRB1, ZFAND4, ZFHX4, ZNF354C, ZNF653, ZNF717, ZNF750, ZNRF2, ZRANB3, ZSCAN22
